# TIQ-15

Organism: Homo sapiens
Source: Probes & Drugs

Targets (9):
- ADRA2A (adrenoceptor alpha 2A): biochemical pActivity 5.43
- ADRA2C (adrenoceptor alpha 2C): biochemical pActivity 4.64
- CHRM2 (cholinergic receptor muscarinic 2): biochemical pActivity 5.12
- CXCR4 (C-X-C motif chemokine receptor 4): antagonist; biochemical pActivity 8.2; cellular pActivity 7.11
- CYP2D6 (cytochrome P450 family 2 subfamily D member 6 (gene/pseudogene)): inhibitor; biochemical pActivity 6.49; cellular pActivity 6.5
- DRD2 (dopamine receptor D2): biochemical pActivity 5.24
- KCNH2 (potassium voltage-gated channel subfamily H member 2): biochemical pActivity 5.05; cellular pActivity 5.05
- OPRK1 (opioid receptor kappa 1): biochemical pActivity 5.8
- OPRM1 (opioid receptor mu 1): biochemical pActivity 4.82
